Organism: Mus musculus
Source: miEAA, NPInter mature

microRNAs (3):
- mmu-miR-1949
- mmu-miR-291a-3p
- mmu-miR-466i-3p

microRNA set: Snora17
